# Androsterone 3-glucuronide

Organism: Homo sapiens
Source: Harmonizome dataset MW Enzyme Metabolite Associations
Set type: metabolite
Association: protein-metabolite associations from low-throughput or high-throughput metabolomics studies
Measurement: association by data aggregation

Genes (14):
UGT1A10 UGT1A4 UGT1A6 UGT1A7 UGT1A8 UGT1A9 UGT2A1 UGT2A2 UGT2B10 UGT2B15 UGT2B17 UGT2B28 UGT2B4 UGT2B7

Link: https://www.kegg.jp/entry/C11135
